Organism: Xenopus laevis
Source: Alliance of Genome Resources disease annotations
Evidence codes: IEA electronic annotation

Associated genes (2):
- col1a1.L (collagen, type I, alpha 1 L homeolog): implicated via orthology, IEA based on COL1A1 (Hsa)
- col1a1.S (collagen, type I, alpha 1 S homeolog): implicated via orthology, IEA based on COL1A1 (Hsa)

Disease: Ehlers-Danlos syndrome arthrochalasia type 1
An Ehlers-Danlos syndrome that is characterized by hypermobility in infants with dislocations of both hips at birth and has material basis in heterozygous mutation in the COL1A1 gene on chromosome 17q21.
Identifier: DOID:0080727
Synonyms: Arthrochalasis Multiplex Congenita; EDS7A; EDS VIIA; EDS VII, Mutant Procollagen Type; Ehlers-Danlos syndrome, arthrochalasia type; Ehlers-Danlos syndrome, type 7A
Parent terms: is a autosomal dominant disease; is a Ehlers-Danlos Syndrome Type 7
